# Cappp

Organism: Caenorhabditis elegans
Source: Alliance of Genome Resources curated wild-type expression

embryonic cell

Genes expressed here (2):
- hlh-2 (Helix-loop-helix protein hlh-2): (Nematoda Life Stage, immunohistochemistry) PMID:9187144
- pal-1 (Homeobox protein pal-1): (Nematoda Life Stage, immunohistochemistry) PMID:11133155

Identifier: WBbt:0006185
Parent terms: is a embryonic cell
